# establishment or maintenance of microtubule cytoskeleton polarity

Organism: Bos taurus
Source: Gene Ontology annotations
Aspect: biological process
Evidence codes: IEA electronic annotation

Any cellular process that results in the specification, formation or maintenance of polarized microtubule-based cytoskeletal structures.

Genes annotated directly (3):
- KIF5B (kinesin family member 5B): involved in, IEA
- KIF2C (kinesin family member 2C): involved in, IEA
- CKAP5 (cytoskeleton associated protein 5): involved in, IEA

Identifier: GO:0030951
Parent terms: is a microtubule cytoskeleton organization; is a establishment or maintenance of cytoskeleton polarity
